Gene set: Protein Localization to Mitochondrion (GO:0070585)
Species: Homo sapiens
Database: Enrichr library GO Biological Process 2026
Set type: genes annotated to a Gene Ontology biological process
Resource: http://www.geneontology.org/

Genes (41):
- AIP (AHR interacting HSP90 co-chaperone)
- AKT1 (AKT serine/threonine kinase 1)
- BCAP31 (B cell receptor associated protein 31)
- COX18 (cytochrome c oxidase assembly factor COX18)
- DNAJA1 (DnaJ heat shock protein family (Hsp40) member A1)
- DNM1L (dynamin 1L)
- EIF2AK1 (eukaryotic translation initiation factor 2 alpha kinase 1)
- FBXO7 (F-box protein 7)
- FKBP8 (FKBP prolyl isomerase 8)
- GDAP1 (ganglioside induced differentiation associated protein 1)
- HK1 (hexokinase 1)
- HK2 (hexokinase 2)
- IMMP1L (inner mitochondrial membrane peptidase subunit 1)
- IMMP2L (inner mitochondrial membrane peptidase subunit 2)
- ISG15 (ISG15 ubiquitin like modifier)
- LOC122513141
- LRRK2 (leucine rich repeat kinase 2)
- MAIP1 (matrix AAA peptidase interacting protein 1)
- MARCHF5 (membrane associated ring-CH-type finger 5)
- MAVS (mitochondrial antiviral signaling protein)
- MFF (mitochondrial fission factor)
- MGARP (mitochondria localized glutamic acid rich protein)
- MIPEP (mitochondrial intermediate peptidase)
- MOAP1 (modulator of apoptosis 1)
- MTCH2 (mitochondrial carrier 2)
- PIN1 (peptidylprolyl cis/trans isomerase, NIMA-interacting 1)
- PINK1 (PTEN induced kinase 1)
- PITRM1 (pitrilysin metallopeptidase 1)
- PMPCA (peptidase, mitochondrial processing subunit alpha)
- PMPCB (peptidase, mitochondrial processing subunit beta)
- RALA (RAS like proto-oncogene A)
- RNF186 (ring finger protein 186)
- SARM1 (sterile alpha and TIR motif containing 1)
- TOMM20 (translocase of outer mitochondrial membrane 20)
- TOMM22 (translocase of outer mitochondrial membrane 22)
- TOMM34 (translocase of outer mitochondrial membrane 34)
- TOMM40 (translocase of outer mitochondrial membrane 40)
- TOMM5 (translocase of outer mitochondrial membrane 5)
- TOMM70 (translocase of outer mitochondrial membrane 70)
- TRABD (TraB domain containing)
- UQCRC1 (ubiquinol-cytochrome c reductase core protein 1)
